Gene set: PMC9675452-jciinsight-7-162101-s237.xlsx-DEGs-Hs Hipp Rh Zhu Hipp Rh AF Term-v-Pre Up
Species: Homo sapiens
Database: Enrichr library Rummagene signatures
Study: PMC9675452
Set type: gene sets mined from supplementary tables of open-access papers
Resource: https://rummagene.com/

Labelled up (10):
- TPCN1 (two pore segment channel 1)
- TNS3 (tensin 3)
- EPAS1 (endothelial PAS domain protein 1)
- TMEM184B (transmembrane protein 184B)
- GSN (gelsolin)
- CSRP1 (cysteine and glycine rich protein 1)
- ZBTB7B (zinc finger and BTB domain containing 7B)
- MAL (mal, T cell differentiation protein (MAL blood group))
- MT3 (metallothionein 3)
- ANXA11 (annexin A11)
